# E2F5 (E2F transcription factor 5)

Organism: Homo sapiens
Source: ChEA3 tissue library, pancreas
Content: genes co-expressed with the factor in samples of this tissue

Co-expressed genes (300):
TGIF2 PARD6G CBX2 PURG ZNF738 IGF2BP1 LIN28B CCNJ COL26A1 SSC4D CIB2 PLPPR3 HIC2 MEX3A MSH6 CCNJL CTXN1 DPY19L3 ARID3B STK26 NXPH2 DBN1 GATA4 KDM5B TYRO3
FZD2 PLEKHA8 FGD1 SOX11 WEE1 TMEFF1 CDK2 AC104131.1 NIPSNAP1 AMOT KDM6A IPO5P1 ZNF764 PCDHB2 APOE KDM1A ISX MDK ASXL1 SBK1 PLS3 KLHL13 FIGNL2 PRTG SPMIP5
COL4A6 ADGRA3 RCOR2 ART5 COL4A5 SKIDA1 SLC7A3 TMSB15A GAL3ST3 ZNF286A KLHL23 CBS CRIPTOP7 NLGN4X MTA3 SMO IGLON5 CBX1 NR6A1 FREM2 FBN3 GPC2 TEAD2 TUBB2B SINHCAF
TIAM2 LAMA1 GCNT2 VWCE LDHB CLDN19 BASP1 STOX1 LLGL1 FBLN1 GLDC FZD7 FOXA1 SALL4 TSPAN6 AGPAT4 B4GALNT4 QPRT LIN28A PBX2 DNMT3B MFGE8 CENPV ARHGAP42P2 EMID1
NHSL1 NT5DC2 ZMYM3 RAB34 LHFPL1 HMGA2 TENT5B RCN2 PRR5-ARHGAP8 SP8 NHLRC4 TCF3 HEPH RIMS4 FAM171A2 RAP2C ADAMTS7 FSCN1 TRIM24 CTD-2342I9.1 CACHD1 ARID3A CLDN6 SELENOV TET1
C5 BCL7A PLEKHG4B ZBTB39 LYPD6B SMTNL2 EFNA4 IGDCC4 JPT2 CRISPLD1 IL17RD IGF2BP2 LRRN1 ZFP42 PMEL NREP IGDCC3 ARID3C EPHB4 GUCA1A MERTK HDAC2 MTTP WWC2 UBTD2
HOXA1 ADGRL3 KRAS PHF6 AC243790.1 KIAA1549 TCF7L1 PCDHB17P TUBB4A INTS8 TUBA5P CTPS2 ZNF74 CPN1 ALS2 TMPO SLC10A4 PCDHGB4 ACVR2B ELAVL1 ADAMTS19 ADH5 NR2C1 CDH2 WFIKKN1
VRTN SERPINF2 XXYLT1 ZNF532 NPY5R CDC25A PLCG1 PCDHB5 HNRNPLL HMGB3 FRAS1 MFAP2 ADAMTS16 PACC1 RP11-350D17.3 PSPH CPXM1 TSGA10IP IPO9 SFXN1 GYG2 PIP5K1A GAREM2 CTBP2 ATP11C
TMEM178A ANP32A KLHL4 NXN NPY1R ACSS3 SCUBE3 PANK1 RAC3 B3GLCT CDK16 PRKAB2 CDC7 LYPD6 TRIM71 FZD5 ARL5B NFE2L3 UNG DLL1 MACROH2A2 UGT3A1 CDH6 DRICH1 AC010970.2
TTLL4 SPINDOC N4BP2 RTN4R RYK LIG3 ZNF391 GOLGA2P10 PLAGL2 IGF2 TUBB3 NINL CAVIN4 ALX1 KEL ZNF48 TRIM59 ALKAL1 NSD2 TBX22 MARCKSL1 DUSP9 RAD1P2 RAF1 TEX15
IGSF3 FIGN RCC2 NETO2 SHF CENPVL1 RP11-141O19.1 HYCC1 NTN3 GGH SLITRK2 KLHL7 PDE11A PRKCI USP28 ELFN1 AMHR2 S1PR3 BIN1 RCN1P2 COL18A1 NMRK2 TGIF1 NONO B3GALT1
SPAG5 KIAA1191 FRMD4A GALNT7 CADM4 LRFN1 GALM UBE2E1 UBQLN4 DCUN1D2 GRHPR TDG KLHL5 NFRKB CCDC60 AGO1 PDE7A KCNN1 QKI PTPN14 CABLES2 HAPLN3 FAM184A C20orf96 TMEM123
